Relations of Homo sapiens MPHOSPH10 in curated interaction databases, through Pathway Commons

MPHOSPH10 interacts with AATF (BioGRID) [PMID 26344197, 31363146]; ABT1 (BioGRID) [PMID 33961781]; ADARB1 (BioGRID) [PMID 33961781]; ANLN (BioGRID) [PMID 31586073]; AURKA (BioGRID) [PMID 32989298]; BYSL (IntAct) [PMID 32296183]; CHCHD1 (BioGRID) [PMID 32877691]; CIT (BioGRID) [PMID 31586073]; CSNK2A1 (IntAct/BioGRID) [PMID 22113938]; CSNK2B (BioGRID) [PMID 35271311]; CTNNA3 (IntAct) [PMID 32296183]; DCAF12 (BioGRID) [PMID 37689310]; DCAF4 (BioGRID) [PMID 37689310]; DDA1 (BioGRID) [PMID 37689310]; DDX18 (BioGRID) [PMID 26344197]; DDX23 (BioGRID) [PMID 34079125]; DDX41 (IntAct) [PMID 25920683]; DDX52 (BioGRID) [PMID 26344197]; DDX56 (BioGRID) [PMID 26344197]; DGCR8 (IntAct/BioGRID) [PMID 28514442, 33961781]; DHX40 (BioGRID) [PMID 34079125]; DKC1 (BioGRID) [PMID 26344197]; DOT1L (BioGRID) [PMID 35850772]; E2F4 (BioGRID) [PMID 35253629]; EBNA1BP2 (BioGRID) [PMID 26344197].
MPHOSPH10 interacts with ESF1 (BioGRID) [PMID 26344197]; ESR1 (IntAct/BioGRID) [PMID 31527615]; ESR2 (BioGRID) [PMID 29509190]; EXOSC10 (BioGRID) [PMID 29395067]; FBL (IntAct/BioGRID) [PMID 26344197, 29568061, 34079125]; FGF13 (BioGRID) [PMID 33961781]; FGF3 (IntAct/BioGRID) [PMID 28514442]; FGF8 (IntAct/BioGRID) [PMID 28514442]; FGFBP1 (BioGRID) [PMID 33961781]; FHIP1B (IntAct) [PMID 34882091]; FOXA1 (BioGRID) [PMID 27926873]; FTSJ3 (BioGRID) [PMID 26344197]; GTPBP4 (BioGRID) [PMID 26344197]; H1-1 (BioGRID) [PMID 33961781]; H1-2 (BioGRID) [PMID 33961781]; H1-4 (BioGRID) [PMID 33961781]; H1-5 (BioGRID) [PMID 33961781]; H1-6 (IntAct/BioGRID) [PMID 28514442]; H1-7 (BioGRID) [PMID 33961781]; H2AB2 (BioGRID) [PMID 33961781]; H2AB3 (BioGRID) [PMID 33961781]; H2AC4 (BioGRID) [PMID 33961781]; H2AC8 (BioGRID) [PMID 33961781]; IFI16 (IntAct/BioGRID) [PMID 25665578, 25693804]; IL17B (BioGRID) [PMID 33961781].
MPHOSPH10 interacts with ILF3 (BioGRID) [PMID 33961781]; IMP3 (IntAct/BioGRID) [PMID 12655004, 26344197, 33961781, 35271311]; IMP4 (IntAct/BioGRID) [PMID 12655004, 26344197, 35271311]; IPO7 (BioGRID) [PMID 26344197]; KIF14 (BioGRID) [PMID 31586073]; KIF23 (BioGRID) [PMID 31586073]; KRAS (BioGRID) [PMID 27684187]; KRI1 (BioGRID) [PMID 26344197]; KRR1 (BioGRID) [PMID 33961781]; LIN28A (BioGRID) [PMID 33961781]; LINC02910 (BioGRID) [PMID 33961781]; LYAR (BioGRID) [PMID 33961781]; MAGEB2 (BioGRID) [PMID 33961781]; MEN1 (BioGRID) [PMID 35850772]; MKI67 (IntAct/BioGRID) [PMID 26949251]; MORF4L1 (IntAct) [PMID 32296183]; MYC (BioGRID) [PMID 35013218, 36424410]; MYCN (BioGRID) [PMID 35013218]; NEIL1 (BioGRID) [PMID 33961781]; NIFK (BioGRID) [PMID 33961781, 34079125]; NLE1 (BioGRID) [PMID 37689310]; NOL10 (BioGRID) [PMID 26344197]; NOL6 (BioGRID) [PMID 26344197]; NOP2 (BioGRID) [PMID 26344197]; NOP53 (BioGRID) [PMID 26344197].
MPHOSPH10 interacts with NOP56 (BioGRID) [PMID 26344197, 34079125]; NOP58 (BioGRID) [PMID 26344197]; NPM1 (BioGRID) [PMID 33961781, 35271311]; NPM3 (BioGRID) [PMID 33961781]; NR2C2 (BioGRID) [PMID 30463901]; NR3C1 (BioGRID) [PMID 31182584]; NUP43 (BioGRID) [PMID 37689310]; NXF1 (BioGRID) [PMID 29395067]; PARP1 (BioGRID) [PMID 34079125]; POLR1E (BioGRID) [PMID 34079125]; POLR1G (BioGRID) [PMID 34079125]; PPP1CA (BIND/IntAct/BioGRID) [PMID 15231748, 19389623, 29764992]; PRKRA (BioGRID) [PMID 33961781]; PTBP3 (BioGRID) [PMID 33961781]; PWP2 (BioGRID) [PMID 26344197]; PYHIN1 (BioGRID) [PMID 28077445]; RARA (BioGRID) [PMID 33961781, 35271311]; RBM19 (BioGRID) [PMID 33961781]; RBM4B (BioGRID) [PMID 26186194, 33961781]; RC3H1 (BioGRID) [PMID 30209976]; REXO4 (BioGRID) [PMID 33961781]; RHOA (BioGRID) [PMID 35271311]; RHOBTB1 (BioGRID) [PMID 31871319]; RIGI (BioGRID) [PMID 32513696]; RNF2 (BioGRID) [PMID 24457600].
MPHOSPH10 interacts with RPL11 (BioGRID) [PMID 33961781]; RPL13 (BioGRID) [PMID 33961781]; RPL13A (BioGRID) [PMID 33961781]; RPL14 (BioGRID) [PMID 33961781]; RPL17 (BioGRID) [PMID 33961781]; RPL18A (BioGRID) [PMID 33961781]; RPL19 (BioGRID) [PMID 33961781]; RPL23A (BioGRID) [PMID 33961781]; RPL3 (BioGRID) [PMID 33961781]; RPL31 (BioGRID) [PMID 33961781, 34079125]; RPL35 (BioGRID) [PMID 33961781]; RPL36 (BioGRID) [PMID 33961781]; RPL36AL (BioGRID) [PMID 33961781]; RPL37A (IntAct/BioGRID) [PMID 28514442, 33961781]; RPL4 (BioGRID) [PMID 33961781]; RPL7A (BioGRID) [PMID 33961781]; RPL8 (BioGRID) [PMID 33961781]; RPLP0 (BioGRID) [PMID 33961781]; RPS10 (BioGRID) [PMID 33961781]; RPS15A (BioGRID) [PMID 26344197]; RPS16 (BioGRID) [PMID 33961781]; RPS19 (BioGRID) [PMID 33961781]; RPS2 (IntAct/BioGRID) [PMID 26186194, 28514442, 33961781]; RPS24 (BioGRID) [PMID 34079125]; RPS3 (BioGRID) [PMID 33961781].
MPHOSPH10 interacts with RPS6 (IntAct/BioGRID) [PMID 29568061, 33961781, 34079125]; RPS7 (BioGRID) [PMID 26344197]; RPS8 (BioGRID) [PMID 33961781]; RPS9 (BioGRID) [PMID 33961781]; RPSA (BioGRID) [PMID 33961781]; RPSA2 (BioGRID) [PMID 33961781]; RRP1B (IntAct) [PMID 20926688]; RRS1 (IntAct/BioGRID) [PMID 28514442]; RSL1D1 (BioGRID) [PMID 33961781]; SART3 (IntAct/BioGRID) [PMID 28514442]; SCARNA22 (BioGRID) [PMID 22751105]; SGO1 (HPRD) [PMID 16541025]; SIRT6 (BioGRID) [PMID 34244565]; SIRT7 (BioGRID) [PMID 22586326]; SLFN11 (BioGRID) [PMID 33536335]; SMC5 (IntAct) [PMID 36373674]; SNRNP40 (BioGRID) [PMID 37689310]; SNRNP70 (BioGRID) [PMID 29802200]; SRP14 (BioGRID) [PMID 33961781]; SRSF1 (BioGRID) [PMID 33961781]; SRSF6 (BioGRID) [PMID 33961781]; STAU1 (BioGRID) [PMID 29395067, 36232890]; TBL3 (BioGRID) [PMID 26344197]; TNIP2 (BioGRID) [PMID 27609421]; TRIM67 (BioGRID) [PMID 36215168].
MPHOSPH10 interacts with UTP14A (BioGRID) [PMID 26344197]; UTP15 (BioGRID) [PMID 26344197]; UTP18 (BioGRID) [PMID 26344197]; UTP25 (BioGRID) [PMID 26472760, 35271311]; UTP3 (BioGRID) [PMID 26344197, 35271311]; UTP4 (BioGRID) [PMID 34079125]; WDR36 (BioGRID) [PMID 26344197]; WWP2 (BioGRID) [PMID 31048545]; YBX2 (BioGRID) [PMID 33961781]; ZBTB47 (BioGRID) [PMID 33961781]; ZC3H10 (BioGRID) [PMID 33961781]; ZC3H3 (BioGRID) [PMID 33961781]; ZC3HAV1 (IntAct/BioGRID) [PMID 28514442, 33961781]; ZNF2 (IntAct/BioGRID) [PMID 28514442, 33961781]; ZNF346 (BioGRID) [PMID 33961781]; ZNF48 (BioGRID) [PMID 33961781]; ZNF668 (BioGRID) [PMID 33961781]; ZRANB1 (BioGRID) [PMID 35944360].
MPHOSPH10 is in a complex with IMP3 (IntAct/CORUM) [PMID 12655004, 14681455, 23980203]; IMP4 (IntAct/CORUM) [PMID 12655004, 14681455, 23980203].